# hsa-miR-5047

Organism: Homo sapiens
Source: Harmonizome dataset TargetScan Predicted Nonconserved microRNA Targets
Set type: microRNA
Association: target gene-microRNA associations predicted using nonconserved miRNA seed sequences
Measurement: association by computational motif search

Genes (381):
AP1S3, CTSV, PADI4, FYB1, PIF1, CD46, PNPLA4, IGSF5, LMNB1, CCDC185, C5orf47, CNTLN, CSPG4, ZNF302, MTARC2, HBS1L, PAQR5, FKBP5, LDLRAD2, DYNLT3, TBC1D21, SYNJ2, CPLANE1, RNLS, DNAJB11,
JKAMP, MRPL57, TCHP, HACD4, GPN3, CUL4A, PHF20L1, DHRSX, FBXO34, ADAM21, SKIL, TESK2, APOD, SYT14, KRT20, C17orf58, TRIM38, FDXR, CCN4, ACSL3, MED31, RNF222, OTOR, RAVER2, TMF1,
SH3GL3, LUZP6, MYO5C, TRIAP1, RASA3, GDI2, DGAT2, DDX47, SLC66A3, SLC60A1, ELMOD1, ELF3, SLC33A1, SOX2, H2BW2, RREB1, COL12A1, GPR15LG, HLA-C, PIN4, SUCO, RANBP10, METTL14, SNAI2, ABCG1,
ATP1B3, ANO6, ELAC2, HLA-B, SELL, NPTXR, TNPO3, ABHD12, FBN3, TIPE3, HEBP1, LIN28B, TSC22D3, MAP2, DIPK1C, BTBD9, SAGE1, PDE11A, GABARAPL1, GARIN4, STAT5A, BTC, DIP2B, SETBP1, PLG,
ACTR1A, PARVA, THOC7, INPP5E, BCR, CLCN4, UBE2NL, CCDC32, PRDM2, CYB5B, GPR55, RBM15B, NDRG3, NRG4, CDK5RAP1, FLG, CATSPER2, CDCP2, SACS, NCBP3, USP35, CCDC152, SHOX2, SULT1E1, CFAP61,
RIF1, APAF1, LUC7L, MUC12, OSGIN2, SLC25A24, PLAAT5, ZNF182, PPIF, NUDC, TMTC2, SLC12A3, DIAPH1, TBC1D10B, CD36, FCGBP, FAN1, IFNAR2, ASF1B, SLC37A2, SLC31A2, GPRIN3, SIRT1, CLRN1, RBMXL1,
PHTF2, MCTP2, AMER3, TEDDM1, HGSNAT, PGRMC1, FAM174B, RHBG, ANKRD55, ANAPC11, RADX, TMEM40, NOL4, NALF2, LMOD1, CSNK1A1L, MYBL1, TPO, LIPA, FAM219B, MKRN2, DGKE, MAP4K3, NT5DC3, SLC9A8,
NPY1R, NXT2, RIC1, C1QTNF9, IAPP, POLR3H, TRIO, VASH1, LARGE1, ATG4D, FABP2, ERLIN2, TCF21, ECM2, NT5C2, PHF19, DPPA4, IHH, IL11, SEC22A, C6orf89, TMEM161B, GNG4, SASH3, GASK1A,
KHK, ACE2, EMILIN2, LOC389831, NIPSNAP2, ESM1, TRIM9, RHOA, ZNF586, EMSY, COMMD8, VAV3, RSAD2, EVA1B, CNOT6, MTPN, TOM1, USP36, DTNBP1, CYP1B1, CHST3, MYO7A, NBN, CFAP161, VGLL3,
CHRNA2, HOPX, MYH9, RTN3, C2orf69, TRUB1, DGAT1, LGALS8, C4orf33, PWWP2A, PLA2G4A, ABCA5, NUDT13, UBQLN3, CHN1, FAM120B, CDC50B, TTLL6, RUMY1, TEX2, RASSF6, NFYC, ZCCHC2, BORCS8, SLC6A15,
ZNF333, TMEM169, IL7, FGD5, CD109, CD300LG, TMEM67, SHISAL2B, ATP8B4, PAQR8, SLC2A13, C22orf46P, DBX2, EPB41L5, RUMY4, MT1M, NFATC2IP, KIFAP3, UBE2D2, GUCY1B1, SRSF11, DPF2, HIGD1A, KCNS1, S100PBP,
KIF3B, ELOVL4, RUMY2, JMY, NHS, LEPROTL1, ANXA5, RIOK1, ARIH2, ASAP1, MMP8, ZNF750, BCL2, RCOR3, ZNF426, SLC46A1, CCL18, CHDH, SETD4, MATCAP1, CCT6A, NOL9, RNF38, RPS6KA6, SAMD7,
DNPEP, GFOD1, NALCN, GRIP2, PGM5, FANCC, AIM2, QRSL1, VPS13C, DIP2C, OTULIN, TRPC5, NUDCD1, SNAPIN, DDX21, MRAP2, MKLN1, DNAH5, ANKRD30A, UBE2Q2, FAM9C, ZDHHC17, PTPRJ, ZNF706, BTAF1,
TRIM14, KLHL1, MACO1, PEAK1, HEXD, CELF4, ZNF22-AS1, B3GNT3, CD86, ORMDL2, DOK6, SIX4, KIAA0408, MTCL3, FLT1, FAM89A, GRHL1, UFC1, NCMAP, FOXP3, SRP19, STPG4, CALHM2, GDPD5, LIN54,
TCN1, CNTNAP2, SIM2, SAA2, FRYL, ODR4, SUCLG2, TNNT3, CEP162, OLFM1, IKZF1, PPP6R2, ZNF844, PPP1R13B, RSRC2, SLC37A3, PDIK1L, UQCRQ, C5, CRLS1, ERVMER34-1, RBPJL, HSPA13, CHLSN, PPP4R3B,
GDE1, PSMA8, PSEN1, DFFA, SNW1, TPM3

Link: http://www.targetscan.org/cgi-bin/targetscan/vert_70/targetscan.cgi?mirg=hsa-miR-5047
